Organism: Drosophila melanogaster
Source: Alliance of Genome Resources curated wild-type expression

Genes expressed here (1):
- Ir56d (Ionotropic receptor 56d): (adult stage, in situ reporter) PMID:25123314

Structure: mesothoracic tarsal segment 3
Third tarsal segment of the mesothoracic leg. Proximally it articulates with the tarsal segment 2, and distally with the fourth tarsal segment.
Identifier: FBbt:00004694
Synonyms: T2 tarsal segment 3
Parent terms: is a tarsal segment 3; is a mesothoracic tarsal segment
